hereditary spastic paraplegia 70
Rattus norvegicus, Alliance of Genome Resources disease annotations

A hereditary spastic paraplegia characterized by infantile onset of motor delay and difficulties walking due to spasticity of the lower limbs that has material basis in compound heterozygous mutation in the MARS1 gene on chromosome 12q13.3.

Identifier: DOID:0070454
Synonyms: autosomal recessive spastic paraplegia 70; SPG70
Parent terms: is a autosomal recessive disease; is a hereditary spastic paraplegia
Evidence codes: IEA electronic annotation

Associated genes (1):
- Mars1 (methionyl-tRNA synthetase 1): implicated via orthology, IEA based on MARS1 (Hsa)
